Organism: Homo sapiens
Source: MSigDB 2026.2.Hs, GO biological process

Members (26):
OLFM1 DCHS1 SLIT3 BMPR2 MDM4 ACVR1 ADAMTS19 ZFPM1 HEYL TWIST1 AXIN2 EFNA1 GJA5 SMAD6 TBX20 SMAD4 HEY1 TGFBR2 APLNR GATA4 HEY2 BMP2 TGFB2 BMPR1A SOX4
NOTCH1

Gene set: GOBP_ATRIOVENTRICULAR_VALVE_DEVELOPMENT
atrioventricular valve development
Exact source: GO:0003171
